Organism: Drosophila melanogaster
Source: FlyEnrichr library Anatomy GeneRIF
Set type: genes linked to the term through PubMed papers that mention both

Genes (13):
- bsk (basket)
- dpp (decapentaplegic)
- elB (elbow B)
- ey (eyeless)
- hb (hunchback)
- hth (homothorax)
- Lar (Leukocyte-antigen-related-like)
- nmo (nemo)
- noc (no ocelli)
- pk (prickle)
- Ptp69D (Protein tyrosine phosphatase 69D)
- sdk (sidekick)
- wg (wingless)

Gene set: photoreceptor
